# negative regulation of metanephric comma-shaped body morphogenesis

Organism: Rattus norvegicus
Source: Gene Ontology annotations
Aspect: biological process
Evidence codes: ISO sequence orthology; ISS sequence or structural similarity

Any process that stops, prevents, or reduces the frequency, rate or extent of metanephric comma-shaped body morphogenesis.

Genes annotated directly (1):
- Bmp4 (bone morphogenetic protein 4): involved in, ISS; ISO

Identifier: GO:2000007
Parent terms: is a negative regulation of developmental process; is a regulation of metanephric comma-shaped body morphogenesis
Regulates: negatively regulates metanephric comma-shaped body morphogenesis
